Organism: Drosophila melanogaster
Source: FlyBase phenotype annotations (phenotypic class, or the anatomical structure affected)

Genes whose perturbation gives this phenotype (3):
- NimB4 (Nimrod B4): NimB4<sk2> (increased number, larval stage) PMID:34370384
- Rab14 (Rab14): Rab14<null> PMID:24119134
- repo (reversed polarity): repo<03702> PMID:25046770

Phenotype: phagocytic vesicle
